Organism: Schizosaccharomyces pombe
Source: Gene Ontology annotations
Aspect: cellular component
Evidence codes: IBA biological aspect of ancestor; IEA electronic annotation; TAS traceable author statement

Genes annotated directly (4):
- cia2 (sister chromatid cohesion protein): part of, TAS PMID:34660592
- mms19 (TFIIH regulator Mms19): part of, IBA
- nar1 (iron hydrogenase): part of, IBA
- SPOM_SPAC806.02C (iron-sulfur assembly component): part of, IEA

GO term: cytosolic [4Fe-4S] assembly targeting complex
A protein complex capable of condensing two 2Fe-2S clusters into one 4Fe-4S center in the cytoplasm and nucleus. In humans it consists of MMS19, CIAO1, CIAO2A/CIAO2B, CIAO3. MMS19, CIAO1 and CIAO2A/CIAO2B form a tight 'core' complex, whereas CIAO3 is an 'external' component of this complex.
Identifier: GO:0097361
Synonyms: CIA targeting complex
Parent terms: is a intracellular protein-containing complex; is a iron-sulfur cluster assembly complex
